Compound: GSK343
Species: Homo sapiens
Database: Probes & Drugs

Targets (10):
- ADRA1B (adrenoceptor alpha 1B): biochemical pActivity 5.0
- AEBP2 (AE binding protein 2): biochemical pActivity 6.62
- EED (embryonic ectoderm development): biochemical pActivity 6.62
- EZH1 (enhancer of zeste 1 polycomb repressive complex 2 subunit): inhibitor; biochemical pActivity 6.62
- EZH2 (enhancer of zeste 2 polycomb repressive complex 2 subunit): inhibitor; biochemical pActivity 8.4; cellular pActivity 5.17
- PRMT3 (protein arginine methyltransferase 3): biochemical pActivity 4.13
- RBBP4 (RB binding protein 4, chromatin remodeling factor): biochemical pActivity 6.62
- RBBP7 (RB binding protein 7, chromatin remodeling factor): biochemical pActivity 8.66
- SETD7 (SET domain containing 7, histone lysine methyltransferase): biochemical pActivity 4.2
- SUZ12 (SUZ12 polycomb repressive complex 2 subunit): biochemical pActivity 6.62
